# GOBP_POSITIVE_REGULATION_OF_EXOCYTOSIS

Organism: Mus musculus
Source: MSigDB 2026.2.Mm, GO biological process

positive regulation of exocytosis

Members (111):
Stx4a, Il4ra, Gab2, Stxbp5, Ms4a2, Sdcbp, Ighm, Sphk2, Stxbp2, Mc5r, Vamp8, Myo5b, Rab7, Rph3a, Cdk5, Rufy4, Rab2b, Cd177, Nlgn1, Rab27b, Adora3, Cacna1d, Gata1, Doc2g, Snf8,
Tac1, Slc4a8, Pld2, S100a10, Rab9, Sdc1, Ppp3ca, Snx4, Exoc2, Anxa2, Cacna1h, Prkca, Rab3d, Kcnb1, Vsnl1, Gata2, Clasp2, Chmp2a, Fgb, Cartpt, Cadps, Syt9, Syt1, Rab15, Snca,
Lypd10, Ptafr, Vps4a, Glrx, Cdk5r2, Lamp1, Doc2b, Fga, Dnm1l, Zp3, Hgs, Il4, Tsg101, Crhr1, Rab3a, Pla2g6, Scamp5, Syt10, Ap1g1, Fgr, Stam, Sdc4, Fcer1g, Itgb2l, Adora2b,
Rab27a, Clasp1, Vps4b, Cacna1b, Unc13b, Rab5a, Smpd3, Cacna1i, Il13, Cadps2, Doc2a, Fcer1a, Sytl4, Atp13a2, Itgb2, Syt4, Pla2g3, Rph3al, Exph5, Hyal3, Cd160, Syt7, Arf1, Unc13d, F2rl1,
Fgg, Cacna1g, Stx1a, Ncs1, Pdcd6ip, Stxbp1, Lypd11, Syk, Bcl2l1, Ighe, Itgam

Exact source: GO:0045921
